Organism: Homo sapiens
Source: Enrichr library lncHUB lncRNA Co-Expression
Set type: genes whose expression correlates most with the named gene across public RNA-seq samples
Resource: https://amp.pharm.mssm.edu/lnchub/

Genes (100):
CDH18, RAB3C, APLP1, PAK3, HNRNPUL2-BSCL2, KRT222, PHOX2B, ATP1A3, CHGA, NAP1L5, EGFLAM, C1QL2, FAM163A, CYB561, BSCL2, SLC24A2, BEX1, PRLHR, CHRNB2, SHF, PHOX2A, CPLX2, ECEL1, GPR139, DGKK,
TMEM179, BEGAIN, NT5DC2, PRCD, ST8SIA3, TH, NEUROD4, PDZD8, ANKRD60, GNG4, FAM163B, SLC35D3, KCNG4, DDC, RIPPLY2, TCEAL7, DBH, DRD2, STMN2, DUSP26, HAND2, CAMK2B, PCBP3, SEZ6L2, NLRP1,
CCDC184, FAIM2, HAND1, SYP, SOBP, MRAP2, SYT5, TAGLN3, CELF3, CHRNB4, SCG2, MARCHF11, L1CAM, RALYL, SLC6A2, RGS4, TBX20, INSM2, KCNH2, CFAP20, QDPR, CDK5R2, TPBGL, TLX2, SLC18A2,
CHGB, SCG5, SLC18A1, MARCHF4, CELF4, HTATSF1, SYT2, GPR61, MAB21L1, DLK1, PLCXD3, PTPRN, NSMCE3, CHRNA3, PLCD4, CTXN2, TSTD2, RD3, AMPD2, RIMBP2, GCH1, INA, RTL1, SYT4, RUNDC3A

Gene set: LINC02769
